Organism: Homo sapiens
Source: ChEA3 tissue library, other lower GI
Content: genes co-expressed with the factor in samples of this tissue

Co-expressed genes (300):
FBXW11, ZNF229, ATP10D, ZNF322, CEP170, MEX3C, ITFG1, NAB1, ZNF12, CREB1, ZMYM4, GPATCH2L, UHRF2, EPB41L5, CCSAP, RIC1, ZNF518B, UBE3A, KLHL11, RNF38, ZFYVE9, PGM3, ZNF28, POGK, EIF4B,
EPC2, EIF2AK3, ZNF17, RYK, NUP133, TTBK2, EFCAB14, ATF2, MLLT10, SPTLC1, TASOR2, API5, ZNF256, TRIM44, SMAD5, SEPTIN2, EIF2S3, EIF4G2, RPRD1A, RLF, FAM149B1, ZNF134, CSNK1A1, RAB11FIP2, LATS1,
TRAPPC11, ATP6V1C1, PTPRG, SEC24B, DYRK1A, OPA1, NCBP1, USP31, ASXL2, MAP3K7, RBM12, ZKSCAN2, ZNF45, ICE1, CUL3, MED23, ZNF211, STXBP4, FOXJ3, BRAF, CNTN4, KLHL15, MIB1, RNF2, GRPEL2,
ATE1, RLIM, ZNF462, CDK14, GOLM2, SMARCA5, PPP6R3, TOPBP1, STRN, RAB3GAP2, SMAD4, MFAP3, LRP6, PDS5A, CDC23, RASA1, LEMD3, WDR89, UBE4A, POLR2B, PJA2, RFX7, ATP7A, ZKSCAN8, MAP4K5,
CH17-64J14.4, RBM12B, SLC71A1, SOS1, ZFP28, BICRAL, PEX1, ARHGAP42, ZNF286A, QSER1, ZNF140, ATG2B, CAND1, TNKS, SP3, XPO4, HAUS6, ZFP62, CYP2U1, ZNF41, MOB1A, FAM220A, WASHC5, AKT3, CHM,
COG6, BMPR2, TAOK1, TAF1, KLF12, MED13, GSK3B, BTBD1, RNF111, LL22NC03-80A10.6, IFT70A, CSDE1, PAXBP1, ZSCAN26, RHOBTB3, TAB3, ADO, TUSC3, OSBPL9, ZZZ3, STX6, ZNF75D, SMURF2, LRRC37A17P, AASDHPPT,
FRS2, ARIH1, MATR3, WDR26, ZNF623, KIDINS220, ZDHHC20, FEM1B, ZC3H11A, CDC42BPA, ZNF644, SLC71A2, ZNF112, ZNF638, AMER1, EHBP1, HLTF, ZDBF2, ATF7IP, WDFY1, CEP120, WDR48, MAP2K4, GTF3C4, DPY19L4,
ACAP2, ZBTB1, ZBTB44, ZNF699, RBM27, DICER1, HCFC2, INPP5F, B4GALT6, ACVR2A, LRRC8C, ZNF780B, LNPK, TMED8, BLTP3B, PCNX4, GUF1, FBXO30, NCKAP1, TNKS2, RPS6KC1, TSC22D2, TAF5L, CASD1, ZRANB1,
MCM9, MIER3, DIP2B, GABPA, SCYL2, ZNF416, ZNF805, MSH6, STXBP5, FBXO38, WDR47, SNX13, LHX4, KLHL9, MAPK8, BRWD3, RAPGEF2, SMARCAD1, DMXL2, UBR3, MKLN1, EXOC2, TENT2, ZNF260, PTEN,
TMX2P1, ZNF146, WAC, AFF4, PTAR1, CCDC88A, PUS7L, PRKCI, PAIP1, RNF169, TPP2, CAMSAP2, REPS1, LANCL1, ZNF736, ANKIB1, ZFX, NUP58, WDR36, PTPN21, CDK13, ANKRD6, HACD3, SAMTOR, GPAM,
ZMYM2, TANC2, SOS2, BEND3, NIN, ALG10B, ATMIN, STAG1, RC3H2, LTN1, ARID2, ZNF354C, TOP2B, LIN54, AKAP11, ZNF510, ERCC8, GPR63, ZNF845, RELCH, TAB2, CEP192, TUBGCP3, MED14, BIVM-ERCC5,
ADNP, NHLRC2, WDR7, AGGF1, LMBR1, AP5M1, SP1, RABEP1, ZNF484, SCAF8, HMGN4, MCMBP, GPRASP2, ZNF420, AHCTF1, CLASP2, ZBTB11, MORC3, GNB4, CTD-2331H12.8, ZNF417, USO1, RMP64, TNPO1, WDCP

Transcription factor: ZNF304 (zinc finger protein 304)
